Mesenchymal cell, Breast, Breast Cancer
Homo sapiens, CellMarker 2.0

Cell Ontology: CL:0008019
Papers: TBL1 is required for the mesenchymal phenotype of transformed breast cancer cells. Cell death & disease 2019 (PMID 30705280) | EMT is associated with an epigenetic signature of ECM remodeling genes. Cell death & disease 2019 (PMID 30814494) | Targeting the Temporal Dynamics of Hypoxia-Induced Tumor-Secreted Factors Halts Tumor Migration. Cancer research 2019 (PMID 30952634) | Integrated omics-based pathway analyses uncover CYP epoxygenase-associated networks as theranostic targets for metastatic triple negative breast cancer. Journal of experimental & clinical cancer research : CR 2019 (PMID 31072371) | Hydro-Seq enables contamination-free high-throughput single-cell RNA-sequencing for circulating tumor cells. Nature communications 2019 (PMID 31092822) | Tumor antigens heterogeneity and immune response-targeting neoantigens in breast cancer. Seminars in cancer biology 2019 (PMID 31698088) | C/EBPɑ is crucial determinant of epithelial maintenance by preventing epithelial-to-mesenchymal transition. Nature communications 2020 (PMID 32034145) | CircNR3C2 promotes HRD1-mediated tumor-suppressive effect via sponging miR-513a-3p in triple-negative breast cancer. Molecular cancer 2021 (PMID 33530981)
Tissue: Breast
Condition: Breast Cancer

Marker genes (36):
- Cav-1: review (PMID 31072371)
- CD44 (CD44 molecule (IN blood group)): experiment (PMID 30952634); review (PMID 31072371)
- CDH2 (cadherin 2): experiment (PMID 30814494, 32034145)
- collagens: experiment (PMID 33845831)
- CTSC (cathepsin C): review (PMID 31698088)
- EGFR (epidermal growth factor receptor): review (PMID 31072371)
- ETS1 (ETS proto-oncogene 1, transcription factor): experiment (PMID 30814494)
- FBLN5 (fibulin 5): experiment (PMID 32034145)
- FBN1 (fibrillin 1): review (PMID 31698088)
- Fibronectin: experiment (PMID 33530981, 33845831)
- fibronectin: review (PMID 34589282)
- FN1 (fibronectin 1): experiment (PMID 30814494, 32034145, 34815798); review (PMID 31698088)
- MMP2 (matrix metallopeptidase 2): experiment (PMID 32034145)
- MSN (moesin): experiment (PMID 33845831)
- N-Cadherin: experiment (PMID 33530981)
- N-cadherin: experiment (PMID 34696797); review (PMID 34589282)
- PDGFRB (platelet derived growth factor receptor beta): experiment (PMID 34493872)
- PLAT (plasminogen activator, tissue type): review (PMID 31698088)
- proteases: experiment (PMID 33845831)
- PTK2 (protein tyrosine kinase 2): reported as FAK; review (PMID 31072371)
- RAC1 (Rac family small GTPase 1): review (PMID 31072371)
- SNAI1 (snail family transcriptional repressor 1): experiment (PMID 34696797)
- SNAI2 (snail family transcriptional repressor 2): experiment (PMID 34696797)
- SPARC (secreted protein acidic and cysteine rich): review (PMID 31698088)
- SRC (SRC proto-oncogene, non-receptor tyrosine kinase): review (PMID 31072371)
- TGFB1 (transforming growth factor beta 1): review (PMID 31698088)
- TGFBR2 (transforming growth factor beta receptor 2): experiment (PMID 33845831); review (PMID 31698088)
- THY1 (Thy-1 cell surface antigen): reported as CD90; experiment (PMID 30952634, 31092822)
- TIMP1 (TIMP metallopeptidase inhibitor 1): review (PMID 31698088)
- TWIST1 (twist family bHLH transcription factor 1): review (PMID 34589282)
- VIM (vimentin): experiment (PMID 30705280, 30814494, 32034145, 34815798); review (PMID 31698088)
- VIMENTIN: experiment (PMID 30814494)
- Vimentin: experiment (PMID 33530981, 33845831)
- vimentin: experiment (PMID 33742123); review (PMID 34589282)
- ZEB1 (zinc finger E-box binding homeobox 1): experiment (PMID 30814494, 32034145); review (PMID 34589282)
- ZEB2 (zinc finger E-box binding homeobox 2): experiment (PMID 30814494)
